# PHKG2 (phosphorylase kinase catalytic subunit gamma 2)

Organism: Homo sapiens
Source: KEA3, STRING library
Content: functional partners from STRING

Associated proteins (428):
A1BG-AS1, ABCC12, ACSF2, ADRA1D, AGAP3, AGL, AIF1, AIF1L, AKAP4, AKT1, AKT2, AKT3, ALDH5A1, ALKBH2, ALPI, ANK1, ANKRD45, AP1M2, AP3M2, ARHGAP21, ARPC1A, ARPC2, ASTN1, ASTN2, ATAD3C,
ATP1A4, ATP5MC2, ATP5PF, ATP6V1A, AURKA, AURKB, BCL7A, BICD2, BLCAP, BLK, BMP2K, BZW2, C10orf62, C1QTNF1, C9, CABP1, CABP2, CABP4, CABP5, CABP7, CALB1, CALB2, CALM1, CALM2, CALM3,
CALML3, CALML4, CALML5, CALML6, CALN1, CAMK1G, CAMK4, CASQ1, CCT6A, CCT6B, CDK10, CDK11B, CDK14, CDK15, CDK16, CDK17, CDK18, CDK2, CDK3, CDK4, CDK5, CDK6, CDK9, CDKL1, CDKL2,
CELF1, CELF2, CELF3, CELF4, CELF5, CELF6, CEP85L, CETN3, CHCHD2, CIB2, CLCN4, CLTRN, CLXN, COBLL1, COMMD4, COMMD8, COPZ1, CORO1A, CORO1B, CORO1C, CORO2A, CORO2B, CORO6, COXFA4, CREB3L1,
CRISP2, CSNK1D, CSNK2A2, CSTF2T, DDR1, DERA, DGUOK, DLAT, DLST, DOC2B, DOCK6, DOK4, DPEP1, DRC8, DRG1, DUSP19, EFCAB11, EFCAB13, EFCAB3, EFCAB6, EFCAB7, EFCAB9, EIF3E, EIF3H, EIF3M,
EME1, EML4, ENO3, ENPP1, EPHB6, EPS8L2, ETNK2, FAH, FAHD1, FAHD2A, FAHD2B, FAM171B, FASTKD1, FDFT1, FITM2, FTH1, FTL, G6PC1, GAK, GALM, GBE1, GCN1, GGT1, GGT2P, GGTLC3,
GMIP, GNPDA1, GOLT1B, GSG1, GSTM5, GYG1, GYS1, GYS2, H3C1, H3C10, H3C11, H3C12, H3C2, H3C3, H3C4, H3C6, H3C7, H3C8, HERC2, HIPK4, HM13, HOXA7, IDH3G, IDUA, IMMT,
INSC, IP6K1, IRAK4, ITIH1, ITPKA, JCAD, KIF20A, KLHDC3, LAMC1, LDHAL6B, LDOC1, LMTK3, LONRF3, LRGUK, MAD1L1, MAGEA2B, MAP2K1, MAP2K2, MAP2K3, MAP2K4, MAP2K5, MAP2K6, MAP3K8, MAPK1, MAPK10,
MAPK11, MAPK12, MAPK13, MAPK14, MAPK3, MAPK8, MAPK8IP3, MAPK9, MEA1, MEI1, METTL6, MIP, MKNK2, MMAA, MOS, MPPED1, MRPL1, MRPL23, MTNR1A, MUS81, MYC, MYH8, MYL1, MYL10, MYL11,
MYL12A, MYL12B, MYL2, MYL5, MYL7, MYL9, MYLK4, MYO19, NADSYN1, NDUFA11, NEK2, NEK3, NEK6, NEK7, NEURL4, NIM1K, NKAPL, NPEPPS, NPHS1, NSUN2, NSUN4, NUPR2, OCM, OCM2, ONECUT1,
OXSR1, PAK4, PANK2, PAPOLA, PDE8A, PDIA5, PDIK1L, PDPK1, PFKFB2, PFKFB4, PFKM, PFKP, PGAM2, PGK1, PGM1, PGM2, PHF7, PHKA1, PHKA2, PHKB, PHKG1, PI4K2B, PIGQ, PIK3C2G, PIK3C3,
PIK3CG, PIM1, PIM2, PIP5K1B, PKIG, PKMYT1, PLAAT5, POLA1, POLR1E, POU4F2, PPFIBP2, PPM1G, PPP1CA, PPP1CB, PPP1CC, PPP1R16A, PPP1R2, PPP1R3A, PPP1R3B, PPP1R3C, PPP1R3D, PPP1R3E, PPP1R3F, PRKAA1, PRKAA2,
PRKAB1, PRKAB2, PRKACA, PRKACB, PRKACG, PRKAG1, PRKAG2, PRKAG3, PRKAR2B, PRKX, PSKH1, PTPN1, PTPN2, PTPN7, PVALB, PXT1, PYGB, PYGL, PYGM, RAC1, RASSF7, RFC2, RFC4, RHBDL3, RILP,
RILPL1, RIPK3, RNF183, RNF40, RPL10A, RPS4X, RPS6KB1, RPS6KB2, RRAS2, RYK, SCGN, SCO2, SEC22A, SEC23A, SETDB1, SFI1, SGK2, SGK3, SHOX2, SLC17A3, SLC25A10, SLC25A4, SLC27A2, SLC27A4, SLC27A5,
SLC37A4, SLC39A7, SLC7A4, SNAP29, SOCS2, SPA17, SPATA21, SPATA4, SPECC1L, SPZ1, STK16, STK17A, STK17B, STK24, STK25, STK26, STK3, STK32A, STK39, STK4, STRADB, STUB1, SUMF2, TBCB, TCP11,
TCP11X2, TECRL, TEN1-CDK3, TLX3, TMIE, TMPRSS7, TMX4, TNNC1, TNNC2, TNPO1, TPI1, TSNAX, TSSK1B, TSSK2, TSSK3, TSSK4, TSSK6, TUBA1A, TUBA1B, TUBA1C, TUBA3C, TUBA3D, TUBA3E, TUBA4A, TUBA8,
TUBD1, TUBG1, TUBG2, TXLNG, UBR4, UCK1, ULK3, VDAC2, VKORC1, VRK2, VSTM2A, VTI1B, VWA5A, WARS1, YME1L1, ZC3H15, ZFX, ZFYVE9, ZKSCAN4, ZMYND10, ZNF304, ZNF414, ZNF600, ZNF674, ZNF676,
ZNF681, ZNF821, ZSCAN9
